Organism: Mus musculus
Source: Mouse Genome Informatics, Mammalian Phenotype annotations of single-gene genotypes

Genes whose perturbation gives this phenotype (2):
- Bcas3 (BCAS3 microtubule associated cell migration factor): Bcas3<tm1.1Msin>/Bcas3<tm1.1Msin> PMID:29618843
- Foxs1 (forkhead box S1): Foxs1<tm1Kmor>/Foxs1<tm1Kmor> PMID:18288644

Further genes annotated to more specific terms (80):
Sox18, Qki, Adm, Clic4, Fbln1, Magi2, Stox1, Shc1, Lama5, Plvap, Rasip1, Piezo1, Nos3, Arhgef26, Cd151, Gulo, Rrm2b, Esm1, Elk3, Mdk, Gdnf, Braf, Angpt1, Mirc55, Adtrp,
Crim1, Pdgfrb, Ptprj, S1pr1, Flt1, Vegfa, Col15a1, Apela, Mapk7, Clic5, Adam19, Fas, urehr1, Cav1, Cavin1, Cavin2, Wfdc2, Cdh5, Tek, Glmp, Itgb8, Bcl2, Cd40lg, Ppara, Folh1,
Notch2, Smad5, Pald1, Mgat1, Ptpn12, Klf2, Manba, Plod3, Tie1, Mfsd1, Arsg, Foxc2, Selp, Cd44, Arhgdia, C1galt1, Rarb, Crebbp, Ngf, Nphs2, Reck, Psap, Vezf1, Hdac7, Pdgfb,
Psen1, Isl1, Cfh, Git1, Lmx1b

Phenotype: abnormal blood vessel endothelium morphology
any structural anomaly of the thin layer of flat cells that line the blood vessels and form a barrier between circulating blood in the lumen and the rest of the vessel wall
Identifier: MP:0009489
Parent terms: is a abnormal blood vessel morphology
Child terms with annotated genes: abnormal vascular endothelial cell morphology (62); abnormal aorta endothelium morphology (2); abnormal glomerular capillary endothelium morphology (21); abnormal peritubular capillary endothelium morphology (2)
